# Dlx4 (distal-less homeobox 4)

Organism: Mus musculus
Source: RegNetwork

Targets (3):
Maged1, Zfp263, Sp7
